Disease: Primary Myelofibrosis
Species: Homo sapiens
Database: DisGeNET, curated associations
UMLS: C0001815
Class: Neoplastic Process

Associated genes (6):
- JAK2 (Janus kinase 2): score 1.00; CGI, CTD, GENOMICS_ENGLAND, ORPHANET; 9 papers
- MPL (MPL proto-oncogene, thrombopoietin receptor): score 1.00; CGI, CTD, ORPHANET; 2 papers
- CALR (calreticulin): score 0.80; CTD, GENOMICS_ENGLAND, ORPHANET; 2 papers
- TET2 (tet methylcytosine dioxygenase 2): score 0.50; ORPHANET; 2 papers
- SH2B3 (SH2B adaptor protein 3): score 0.40; CTD; 0 papers
- EZH2 (enhancer of zeste 2 polycomb repressive complex 2 subunit): score 0.35; CTD; 1 papers
